Gene list: LINC01140
Species: Homo sapiens
Database: Enrichr library lncHUB lncRNA Co-Expression
Set type: genes whose expression correlates most with the named gene across public RNA-seq samples
Resource: https://amp.pharm.mssm.edu/lnchub/

Genes (100):
- ARHGEF15 (Rho guanine nucleotide exchange factor 15)
- RECK (reversion inducing cysteine rich protein with kazal motifs)
- MFAP5 (microfibril associated protein 5)
- HSPA12B (heat shock protein family A (Hsp70) member 12B)
- SVEP1 (sushi, von Willebrand factor type A, EGF and pentraxin domain containing 1)
- ECM2 (extracellular matrix protein 2)
- FZD4 (frizzled class receptor 4)
- CLMP (CXADR like cell adhesion molecule)
- PCDH18 (protocadherin 18)
- ANGPTL5 (angiopoietin like 5)
- PRELP (proline and arginine rich end leucine rich repeat protein)
- PNPLA2 (patatin like domain 2, triacylglycerol lipase)
- MMD (monocyte to macrophage differentiation associated)
- ABCD2 (ATP binding cassette subfamily D member 2)
- PMP22 (peripheral myelin protein 22)
- ELMOD3 (ELMO domain containing 3)
- CXCL12 (C-X-C motif chemokine ligand 12)
- LHX6 (LIM homeobox 6)
- CCN5 (cellular communication network factor 5)
- LMCD1 (LIM and cysteine rich domains 1)
- FOLR2 (folate receptor beta)
- TNXB (tenascin XB)
- GSN (gelsolin)
- PRKAR2B (protein kinase cAMP-dependent type II regulatory subunit beta)
- GHR (growth hormone receptor)
- GPD1 (glycerol-3-phosphate dehydrogenase 1)
- ACACB (acetyl-CoA carboxylase beta)
- LAMA4 (laminin subunit alpha 4)
- TGFBR2 (transforming growth factor beta receptor 2)
- ACVR1C (activin A receptor type 1C)
- LIPE (lipase E, hormone sensitive type)
- ITSN1 (intersectin 1)
- LYVE1 (lymphatic vessel endothelial hyaluronan receptor 1)
- PCOLCE2 (procollagen C-endopeptidase enhancer 2)
- OLFML1 (olfactomedin like 1)
- DGAT2 (diacylglycerol O-acyltransferase 2)
- DCN (decorin)
- VKORC1L1 (vitamin K epoxide reductase complex subunit 1L1)
- GPR146 (G protein-coupled receptor 146)
- MMP2 (matrix metallopeptidase 2)
- SH3GLB1 (SH3 domain containing GRB2 like, endophilin B1)
- SIK2 (salt inducible kinase 2)
- TWIST2 (twist family bHLH transcription factor 2)
- C14orf180 (chromosome 14 open reading frame 180)
- TGFBR3 (transforming growth factor beta receptor 3)
- PI16 (peptidase inhibitor 16)
- CYBRD1 (cytochrome b reductase 1)
- FBLN2 (fibulin 2)
- SLC19A3 (solute carrier family 19 member 3)
- FAM180B (family with sequence similarity 180 member B)
- AOC3 (amine oxidase copper containing 3)
- PLSCR4 (phospholipid scramblase 4)
- PALMD (palmdelphin)
- KLHL31 (kelch like family member 31)
- DPT (dermatopontin)
- FABP4 (fatty acid binding protein 4)
- CD300LG (CD300 molecule like family member g)
- CAVIN1 (caveolae associated protein 1)
- PODN (podocan)
- PLIN1 (perilipin 1)
- CALHM2 (calcium homeostasis modulator family member 2)
- CCL14 (C-C motif chemokine ligand 14)
- KCNIP2 (potassium voltage-gated channel interacting protein 2)
- CD248 (CD248 molecule)
- VEGFD (vascular endothelial growth factor D)
- EBF1 (EBF transcription factor 1)
- SEMA3G (semaphorin 3G)
- ADAMTS5 (ADAM metallopeptidase with thrombospondin type 1 motif 5)
- CIDEA (cell death inducing DFFA like effector a)
- GPAM (glycerol-3-phosphate acyltransferase, mitochondrial)
- ABCA8 (ATP binding cassette subfamily A member 8)
- PLIN4 (perilipin 4)
- CD209 (CD209 molecule)
- FSTL1 (follistatin like 1)
- CD36 (CD36 molecule (CD36 blood group))
- MS4A4A (membrane spanning 4-domains A4A)
- GPIHBP1 (glycosylphosphatidylinositol anchored high density lipoprotein binding protein 1)
- PLAC9 (placenta associated 9)
- SCARA5 (scavenger receptor class A member 5)
- PALM2AKAP2 (PALM2 and AKAP2 fusion)
- SYNE3 (spectrin repeat containing nuclear envelope family member 3)
- TRARG1 (trafficking regulator of GLUT4 (SLC2A4) 1 (gene/pseudogene))
- DIPK2B (divergent protein kinase domain 2B)
- ADIPOQ (adiponectin, C1Q and collagen domain containing)
- CIDEC (cell death inducing DFFA like effector c)
- LPL (lipoprotein lipase)
- AQP7 (aquaporin 7)
- LEP (leptin)
- CHRDL1 (chordin like 1)
- ACKR1 (atypical chemokine receptor 1 (Duffy blood group))
- LGALS12 (galectin 12)
- CFD (complement factor D)
- ABCA9 (ATP binding cassette subfamily A member 9)
- FBN1 (fibrillin 1)
- DDR2 (discoidin domain receptor tyrosine kinase 2)
- GYG2 (glycogenin 2)
- CPED1 (cadherin like and PC-esterase domain containing 1)
- PLAAT5 (phospholipase A and acyltransferase 5)
- LAMA2 (laminin subunit alpha 2)
- MEDAG (mesenteric estrogen dependent adipogenesis)
